Organism: Homo sapiens
Source: GenCC gene-disease validity submissions

Genes (5):
- LAMA3 (laminin subunit alpha 3): strong (autosomal recessive, Genomics England PanelApp)
- LAMB3 (laminin subunit beta 3): definitive (autosomal recessive, Ambry Genetics); strong (autosomal recessive, Genomics England PanelApp); strong (semidominant, PanelApp Australia) PMID:7706760 PMID:11023379
- ITGB4 (integrin subunit beta 4): strong (autosomal recessive, Genomics England PanelApp); strong (autosomal recessive, Labcorp Genetics (formerly Invitae)) PMID:11328943 PMID:16473856
- COL17A1 (collagen type XVII alpha 1 chain): definitive (autosomal recessive, Ambry Genetics); strong (autosomal recessive, Genomics England PanelApp); strong (autosomal recessive, Labcorp Genetics (formerly Invitae)) PMID:8669466 PMID:16473856
- LAMC2 (laminin subunit gamma 2): strong (autosomal recessive, Genomics England PanelApp)

Disease: junctional epidermolysis bullosa, non-Herlitz type
Identifier: MONDO:0009180
